Organism: Macaca mulatta
Source: Gene Ontology annotations
Aspect: molecular function
Evidence codes: IBA biological aspect of ancestor; IEA electronic annotation

Genes annotated directly (3):
- NMNAT1: enables, IBA; IEA
- NMNAT3: enables, IBA; IEA
- NMNAT2: enables, IEA; IBA

GO term: nicotinamide-nucleotide adenylyltransferase activity
Catalysis of the reaction: beta-nicotinamide D-ribonucleotide + ATP + H+ = diphosphate + NAD+.
Identifier: GO:0000309
Synonyms: ATP:nicotinamide-nucleotide adenylyltransferase activity
Parent terms: is a adenylyltransferase activity
